PMC10995332__F3
Homo sapiens, Harmonizome dataset PFOCR Pathway Figure Associations 2024

Underlying mechanism and targeted therapy strategy of miRNAs cross-regulating EMT process through multiple signaling pathways in hepatocellular carcinoma (Pathway Figure Optical Character Recognition, )

Study: PMC10995332
Link: https://pfocr.wikipathways.org/figures/PMC10995332__F3.html
Set type: pathway
Association: protein-pathway associations extracted from figures in published literature
Measurement: association by literature curation

Genes (8):
HIF1A CDH2 CXCL12 PDK1 CDH1 ILK PTEN MTOR
